Organism: Drosophila melanogaster
Source: FlyEnrichr library KEGG 2019
Set type: genes taking part in a curated pathway

Genes (40):
18SrRNA:CR45838, 5.8SrRNA:CR45839, 5.8SrRNA:CR45842, 5SrRNA:CR33370, 5SrRNA:CR33372, 5SrRNA:CR33373, 5SrRNA:CR33374, 5SrRNA:CR33380, 5SrRNA:CR33381, 5SrRNA:CR33382, 5SrRNA:CR33383, 5SrRNA:CR33384, 5SrRNA:CR33385, 5SrRNA:CR33386, 5SrRNA:CR33387, 5SrRNA:CR33388, 5SrRNA:CR33389, 5SrRNA:CR33390, 5SrRNA:CR33391, 5SrRNA:CR33392, 5SrRNA:CR33393, 5SrRNA:CR33394, 5SrRNA:CR33395, 5SrRNA:CR33396, 5SrRNA:CR33397,
5SrRNA:CR33398, 5SrRNA:CR33399, mRpS18A, mRpS18C, RpL23A, RpL34a, RpL34b, RpL35A, RpL36A, RpL7-like, RpS19a, RpS19b, RpS3A, RpS5a, RpS5b

Gene set: 5SrRNA:CR33377
